Organism: Homo sapiens
Source: ChEA3 tissue library, endocrine glands
Content: genes co-expressed with the factor in samples of this tissue

Co-expressed genes (300):
AC018755.16, SLC45A1, CLIP3, AC109829.1, HSFX2, ASPRV1, CYP26A1, RP5-1132H15.3, MRPL40P1, ROM1, EPX, GRM5, CACNG5, COXFA4L2, RP11-844G16.1, MSMB, ADAM21P1, DNAI2, IZUMO1R, RP11-140C5.3, TRBV6-1, LCE5A, PVALEF, RP11-54C4.2, RP11-629O4.1,
DLX3, RFPL3, CST9, NENFP2, RP11-266L9.3, RP11-47A17.2, EIF4BP4, NECAP1P1, PPIL1P1, DGAT2L7P, MYRFL, RP11-34H11.3, EVX2, LRRC37A12P, FAM27E2, ARSLP1, THAP12P8, AF146191.8, RP11-116B19.2, OR52E1, USP17L23, KRT17P2, CD248, PPP1R2P4, RP11-636N17.1,
PGLYRP4, OPALIN, ENPP7P14, MICC, CSTP2, RP11-10F11.2, RP11-440D17.5, FAM197Y9, KIF18BP1, TRIM50, SYCE1L, RP11-109L13.5, AL590762.7, DEFB127, SIGLEC17P, CTD-2195M18.2, RP11-419M24.1, CYP4F9P, MRPL2P1, CYB561D2, TMEM82, GPR101, OR2A5, VN1R96P, C8orf74,
CH17-128G5.1, CTC-447K7.1, OR2A12, RP11-791G16.5, SDR42E1P1, RP11-747I9.1, RP1-305G21.1, RP11-182E14.1, RP13-75G22.1, ALG1L7P, IGLVV-58, OR6M2P, CTD-3187F8.15, ACTL9, OR4G2P, SPACA5B, RP4-758J24.4, FAM89B, PABPC1P5, CUBNP3, RP11-460I13.6, ENTPD2, RP11-66N5.2, POM121L2, KRT83,
RP11-1084J3.3, MCCD1P2, RP11-483E23.3, IGLVI-38, EGLN1P1, USP17L27, USP17L28, USP17L29, USP17L30, OR5M4P, ABCG8, RP11-740N7.4, GAPDHP54, BTBD6P1, AGTRAP, RP11-12L8.2, AC105342.1, OR5D18, USP17L5, IGHVIII-11-1, KATNBL1P2, GLYATL1P4, SCGN, RP1-300I2.2, LCN6,
RP11-313I2.10, BNIP5, RP1-153P14.3, PCSK4, RSPO4, UNC93B4, GARIN5A, RP11-588L15.1, COX4I2, CTXN1, GOLGA6B, HTR6, RP5-850E9.3, HLA-P, PRR32, CD164L2, ACE3P, CXCR5, HCN4, RP11-292I17.1, RP11-170N16.1, OR10H1, RP11-588F10.1, CROCCP5, RP5-1136G13.1,
MTND6P6, RP11-503I22.2, SDR42E1P2, ZNF213, RP11-355B11.1, MROH2B, RP11-1217F2.17, AC013403.13, TRIM60P15, FAM166AP10, SPMIP7, TTLL13, MRPS6P4, AGPAT2, ABHD14A, DOK4, KRT18P8, CTB-95D12.1, DNLZ, OR7E148P, RP11-101B14.1, SDR42E1P4, RPL12P44, ACTR3BP2, HNRNPA1P58,
AIP, NPIPB1P, KRT18P15, RP11-211A18.2, CCDC106, PSMC1P5, TIFAB, DNAJA1P5, ERP27, IGKV1OR2-2, C1QTNF5, B3GALT6, HAUS1P2, GABRR3, CPTP, RP11-160C18.2, ELL2P3, RP4-740C4.5, USH1G, LOC401913, OR7E28P, LSR, RP11-434D2.10, RP11-1100L3.4, REN,
EEFSEC, LINGO4, RP11-433O3.1, LHX8, RP11-566K11.2, AC000081.2, CCL17, CHMP2A, IRX2-DT, GGTLC2, OR51E1, RP11-447L10.1, IGSF8, KCNJ18, RAMP2, TNFSF12-TNFSF13, PDSS1P1, UBE2QL1, S100A5, OBP2B, MXRA8, AC012314.1, AC012314.2, AC012314.3, AC012314.4,
AC012314.5, AC012314.6, CXCL17, NFKBIL1, ALOX15P2, FOSL1P1, CLDN9, GIPC1, PALM, RP11-134F2.8, TIMP1, PDLIM4, GIPC3, TRBV7-1, GNB2, TPPP3, SLC41A3, MTND4LP1, CFAP119, GHDC, CTC-571O20.1, RP11-368M16.3, NPW, DAPL1, PPDPF,
EIF4EBP3, S100A1, CYP2G1P, G6PC3, VDAC1P3, CYGB, F8A1, NT5C, RP11-302F12.1, AC144838.3, SSBP4, INTS15, DNAJB2, PRKAR1B, RASD2, GJB3, TSEN34, CHI3L2, CHPF, TRADD, TSTD1, CCHCR1, NKAIN1P1, RAB25, ANKRD65,
SLC16A6P1, NUDT14, ZNF524, PRRX2, CTD-2651C21.3, NLE1, DMP1, DHRS13, GPR108, INO80B-WBP1, NHERF2, SSTR3, SFTA2, ZNF428, PLAAT3, VN1R51P, JOSD2, RSPO1, ITPA, CHCHD4P3, CHODL, LAD1, CRYGN, KLK5, RDH8

Transcription factor: FOXS1 (forkhead box S1)
